# Writer'S Cramp

Organism: Homo sapiens
Source: Harmonizome dataset DisGeNET Gene-Disease Associations
Set type: disease
Association: gene-disease associations curated from genetic association studies
Measurement: genetic association by data aggregation from genome-wide association and other genetic association studies

A focal dystonia of the fingers, hand, and/or forearm that appears when the affected person attempts to do a task that requires fine motor movements such as writing or playing a musical instrument. (Human Phenotype Ontology, HP_0002356)

Genes (25):
KCTD17, ANKK1, SGCE, TOR1A, TBC1D24, CLCN1, PRRT2, KCNA1, ALDH5A1, THAP1, KMT2B, GLRA1, CASR, GCH1, SLC2A1, GNA11, COL6A3, PRKRA, HINT1, DRD2, TBP, ARSG, GNAL, CIZ1, FTL

Link: https://www.disgenet.org/browser/0/1/0/C4316810
